Kinase: STK38 (serine/threonine kinase 38)
Organism: Homo sapiens
Source: KEA3, HIPPIE library
Content: binding partners from HIPPIE

Interacting proteins (61):
AGO3, ARRB1, ARRB2, CCNB1, CDH1, CDK19, CDK8, CRBN, CTDP1, CYLD, EHMT2, EIF4A3, EWSR1, FBXO6, GAN, GATA3, GRK5, GTF2F2, H2AC20, H2BC21, HERC5, HEY1, HSP90AA1, HSP90AB1, ID2,
ISG15, KMT2E, LARP7, MAGOH, MAP3K1, MAP3K2, MAPKAP1, MEPCE, MOB1A, MOB1B, MOB2, MPP1, MTOR, MYSM1, NOTCH1, NPM1, PICALM, PRKCZ, RC3H1, RICTOR, RNF31, S100B, SKI, SOCS2, STK38,
SUMO2, TCF3, TRAF3, TRIM14, TRIM25, UBE2M, VHL, YWHAB, YWHAZ, ZBTB1, ZNF598
